Organism: Caenorhabditis elegans
Source: WormEnrichr library GO Biological Process 2018
Set type: genes annotated to a Gene Ontology biological process

Genes (20):
age-1, C56G2.4, che-1, daf-11, daf-18, daf-22, daf-25, egl-30, F40A3.3, hecw-1, hsp-90, ins-1, kvs-1, mps-1, mps-2, mps-3, nep-2, pdk-1, pkc-1, snet-1

Gene set: regulation of response to external stimulus (GO:0032101)
